blepharospasm
Drosophila melanogaster, Alliance of Genome Resources disease annotations

A focal dystonia that is characterized by the involuntary, forcible contraction of the muscles controlling eye blinks.

Identifier: DOID:529
Synonyms: blepharospasms
Parent terms: is a focal dystonia; is a eyelid disease
Child terms with annotated genes: Parkinson's disease 15 (1)
Evidence codes: IEA electronic annotation

Associated genes (1):
- Dop1R1 (Dopamine 1-like receptor 1): implicated via orthology, IEA based on DRD5 (Hsa)

Further genes annotated to more specific terms (1):
ntc
